Organism: Mus musculus
Source: miEAA, miRTarBase mature

microRNAs (1):
mmu-miR-541-5p

microRNA set: Rbfox3
